Disease: Thrombophilia
Species: Homo sapiens
Database: Comparative Toxicogenomics Database
Identifier: MESH:D019851

Marker or mechanism genes (9):
- F13A1 (coagulation factor XIII A chain): OMIM 188050
- F2 (coagulation factor II, thrombin): PMID 16628723
- F8 (coagulation factor VIII): PMID 16628723
- FGA (fibrinogen alpha chain): PMID 8473507
- HABP2 (hyaluronan binding protein 2): OMIM 188050
- MTHFR (methylenetetrahydrofolate reductase): PMID 17493413
- SERPINA10 (serpin family A member 10): PMID 15461625
- SERPIND1 (serpin family D member 1): PMID 2214444
- THBD (thrombomodulin): PMID 12139752
